transcription-coupled nucleotide-excision repair
Gallus gallus, Gene Ontology annotations

The nucleotide-excision repair process that carries out preferential repair of DNA lesions on the actively transcribed strand of the DNA duplex. In addition, the transcription-coupled nucleotide-excision repair pathway is required for the recognition and repair of a small subset of lesions that are not recognized by the global genome nucleotide excision repair pathway.

Identifier: GO:0006283
Synonyms: TC-NER; transcription-coupled NER; transcription-coupled repair
Parent terms: is a nucleotide-excision repair
Aspect: biological process
Evidence codes: IBA biological aspect of ancestor; IEA electronic annotation; ISS sequence or structural similarity

Genes annotated directly (3):
- ERCC6 (ERCC excision repair 6, chromatin remodeling factor): involved in, IBA; IEA
- POLR2I (RNA polymerase II subunit I): involved in, IBA
- UVSSA (UV stimulated scaffold protein A): involved in, IBA; ISS

Genes annotated directly: involved in, IEA (4):
- ELOF1 (elongation factor 1 homolog)
- ERCC3 (ERCC excision repair 3, TFIIH core complex helicase subunit)
- ERCC8 (ERCC excision repair 8, CSA ubiquitin ligase complex subunit)
- RBX1 (ring-box 1)
